retinitis pigmentosa 88
Mus musculus, Alliance of Genome Resources disease annotations

A retinitis pigmentosa characterized by night blindness and constriction of peripheral visual fields, with mildly reduced visual acuity that has material basis in homozygous or compound heterozygous mutation in the RP1L1 gene on chromosome 8p23.1.

Identifier: DOID:0112145
Synonyms: RP88
Parent terms: is a autosomal recessive disease; is a retinitis pigmentosa
Evidence codes: IEA electronic annotation

Associated genes (1):
- Rp1l1 (retinitis pigmentosa 1 homolog like 1): implicated via orthology, IEA based on RP1L1 (Hsa)
